# EP300 (EP300 lysine acetyltransferase) (part 5 of 15)

Organism: Homo sapiens
Source: GTRD 20.06
Method: at least one ChIP-seq meta-cluster of the factor in the promoter, -1000 to +100 bp from the transcription start site

Bound genes, continued:
ENSG00000223539, ENSG00000223546, ENSG00000223559, ENSG00000223571, ENSG00000223586, ENSG00000223589, ENSG00000223595, ENSG00000223605, ENSG00000223612, ENSG00000223615, ENSG00000223617, ENSG00000223628, ENSG00000223635, ENSG00000223653, ENSG00000223657, ENSG00000223669, ENSG00000223672, ENSG00000223679, ENSG00000223714, ENSG00000223715, ENSG00000223716, ENSG00000223721, ENSG00000223723, ENSG00000223725, ENSG00000223734,
ENSG00000223741, ENSG00000223745, ENSG00000223746, ENSG00000223749, ENSG00000223768, ENSG00000223774, ENSG00000223777, ENSG00000223782, ENSG00000223791, ENSG00000223797, ENSG00000223799, ENSG00000223804, ENSG00000223813, ENSG00000223815, ENSG00000223838, ENSG00000223841, ENSG00000223847, ENSG00000223866, ENSG00000223874, ENSG00000223884, ENSG00000223890, ENSG00000223896, ENSG00000223897, ENSG00000223899, ENSG00000223908,
ENSG00000223910, ENSG00000223928, ENSG00000223935, ENSG00000223946, ENSG00000223948, ENSG00000223965, ENSG00000223968, ENSG00000223976, ENSG00000224001, ENSG00000224003, ENSG00000224014, ENSG00000224027, ENSG00000224031, ENSG00000224032, ENSG00000224039, ENSG00000224040, ENSG00000224043, ENSG00000224063, ENSG00000224066, ENSG00000224067, ENSG00000224078, ENSG00000224079, ENSG00000224086, ENSG00000224092, ENSG00000224093,
ENSG00000224094, ENSG00000224110, ENSG00000224117, ENSG00000224128, ENSG00000224129, ENSG00000224134, ENSG00000224144, ENSG00000224149, ENSG00000224157, ENSG00000224161, ENSG00000224162, ENSG00000224167, ENSG00000224187, ENSG00000224207, ENSG00000224208, ENSG00000224220, ENSG00000224232, ENSG00000224235, ENSG00000224237, ENSG00000224238, ENSG00000224252, ENSG00000224260, ENSG00000224273, ENSG00000224277, ENSG00000224289,
ENSG00000224291, ENSG00000224295, ENSG00000224302, ENSG00000224307, ENSG00000224311, ENSG00000224312, ENSG00000224318, ENSG00000224321, ENSG00000224322, ENSG00000224324, ENSG00000224333, ENSG00000224334, ENSG00000224337, ENSG00000224352, ENSG00000224358, ENSG00000224361, ENSG00000224366, ENSG00000224367, ENSG00000224372, ENSG00000224388, ENSG00000224407, ENSG00000224415, ENSG00000224418, ENSG00000224436, ENSG00000224441,
ENSG00000224447, ENSG00000224448, ENSG00000224459, ENSG00000224465, ENSG00000224467, ENSG00000224471, ENSG00000224479, ENSG00000224482, ENSG00000224486, ENSG00000224493, ENSG00000224497, ENSG00000224505, ENSG00000224523, ENSG00000224535, ENSG00000224543, ENSG00000224547, ENSG00000224550, ENSG00000224555, ENSG00000224556, ENSG00000224563, ENSG00000224565, ENSG00000224579, ENSG00000224585, ENSG00000224589, ENSG00000224594,
ENSG00000224602, ENSG00000224604, ENSG00000224614, ENSG00000224616, ENSG00000224629, ENSG00000224637, ENSG00000224647, ENSG00000224653, ENSG00000224666, ENSG00000224669, ENSG00000224671, ENSG00000224679, ENSG00000224680, ENSG00000224702, ENSG00000224711, ENSG00000224727, ENSG00000224730, ENSG00000224732, ENSG00000224758, ENSG00000224761, ENSG00000224778, ENSG00000224783, ENSG00000224786, ENSG00000224795, ENSG00000224806,
ENSG00000224807, ENSG00000224816, ENSG00000224825, ENSG00000224826, ENSG00000224854, ENSG00000224858, ENSG00000224861, ENSG00000224864, ENSG00000224869, ENSG00000224885, ENSG00000224886, ENSG00000224887, ENSG00000224888, ENSG00000224896, ENSG00000224897, ENSG00000224916, ENSG00000224927, ENSG00000224933, ENSG00000224963, ENSG00000224968, ENSG00000224971, ENSG00000224984, ENSG00000224988, ENSG00000225011, ENSG00000225026,
ENSG00000225028, ENSG00000225031, ENSG00000225039, ENSG00000225046, ENSG00000225053, ENSG00000225063, ENSG00000225069, ENSG00000225078, ENSG00000225098, ENSG00000225099, ENSG00000225112, ENSG00000225122, ENSG00000225123, ENSG00000225138, ENSG00000225155, ENSG00000225156, ENSG00000225165, ENSG00000225170, ENSG00000225173, ENSG00000225193, ENSG00000225194, ENSG00000225205, ENSG00000225212, ENSG00000225216, ENSG00000225234,
ENSG00000225240, ENSG00000225253, ENSG00000225259, ENSG00000225264, ENSG00000225282, ENSG00000225292, ENSG00000225297, ENSG00000225302, ENSG00000225334, ENSG00000225336, ENSG00000225344, ENSG00000225347, ENSG00000225355, ENSG00000225356, ENSG00000225370, ENSG00000225386, ENSG00000225387, ENSG00000225398, ENSG00000225401, ENSG00000225402, ENSG00000225406, ENSG00000225407, ENSG00000225413, ENSG00000225416, ENSG00000225421,
ENSG00000225422, ENSG00000225427, ENSG00000225442, ENSG00000225446, ENSG00000225448, ENSG00000225451, ENSG00000225473, ENSG00000225475, ENSG00000225506, ENSG00000225507, ENSG00000225510, ENSG00000225511, ENSG00000225513, ENSG00000225522, ENSG00000225530, ENSG00000225536, ENSG00000225549, ENSG00000225558, ENSG00000225579, ENSG00000225580, ENSG00000225585, ENSG00000225613, ENSG00000225632, ENSG00000225638, ENSG00000225640,
ENSG00000225642, ENSG00000225650, ENSG00000225661, ENSG00000225670, ENSG00000225673, ENSG00000225675, ENSG00000225693, ENSG00000225695, ENSG00000225701, ENSG00000225711, ENSG00000225715, ENSG00000225719, ENSG00000225720, ENSG00000225727, ENSG00000225728, ENSG00000225730, ENSG00000225739, ENSG00000225741, ENSG00000225742, ENSG00000225746, ENSG00000225760, ENSG00000225762, ENSG00000225774, ENSG00000225779, ENSG00000225806,
ENSG00000225807, ENSG00000225808, ENSG00000225813, ENSG00000225832, ENSG00000225839, ENSG00000225840, ENSG00000225850, ENSG00000225851, ENSG00000225857, ENSG00000225858, ENSG00000225864, ENSG00000225870, ENSG00000225879, ENSG00000225880, ENSG00000225885, ENSG00000225905, ENSG00000225911, ENSG00000225914, ENSG00000225918, ENSG00000225931, ENSG00000225935, ENSG00000225938, ENSG00000225940, ENSG00000225960, ENSG00000225964,
ENSG00000225969, ENSG00000225975, ENSG00000225978, ENSG00000225979, ENSG00000225981, ENSG00000226005, ENSG00000226007, ENSG00000226013, ENSG00000226014, ENSG00000226024, ENSG00000226025, ENSG00000226036, ENSG00000226040, ENSG00000226042, ENSG00000226043, ENSG00000226045, ENSG00000226048, ENSG00000226067, ENSG00000226068, ENSG00000226072, ENSG00000226074, ENSG00000226096, ENSG00000226098, ENSG00000226133, ENSG00000226161,
ENSG00000226183, ENSG00000226193, ENSG00000226200, ENSG00000226212, ENSG00000226213, ENSG00000226229, ENSG00000226233, ENSG00000226239, ENSG00000226240, ENSG00000226242, ENSG00000226243, ENSG00000226247, ENSG00000226253, ENSG00000226261, ENSG00000226284, ENSG00000226301, ENSG00000226314, ENSG00000226324, ENSG00000226330, ENSG00000226340, ENSG00000226355, ENSG00000226363, ENSG00000226364, ENSG00000226370, ENSG00000226386,
ENSG00000226388, ENSG00000226389, ENSG00000226390, ENSG00000226394, ENSG00000226396, ENSG00000226410, ENSG00000226412, ENSG00000226419, ENSG00000226420, ENSG00000226427, ENSG00000226435, ENSG00000226440, ENSG00000226441, ENSG00000226445, ENSG00000226465, ENSG00000226472, ENSG00000226477, ENSG00000226478, ENSG00000226507, ENSG00000226510, ENSG00000226515, ENSG00000226522, ENSG00000226523, ENSG00000226535, ENSG00000226536,
ENSG00000226540, ENSG00000226543, ENSG00000226549, ENSG00000226553, ENSG00000226554, ENSG00000226557, ENSG00000226564, ENSG00000226570, ENSG00000226580, ENSG00000226604, ENSG00000226636, ENSG00000226644, ENSG00000226652, ENSG00000226659, ENSG00000226664, ENSG00000226668, ENSG00000226702, ENSG00000226744, ENSG00000226745, ENSG00000226747, ENSG00000226756, ENSG00000226766, ENSG00000226767, ENSG00000226779, ENSG00000226783,
ENSG00000226790, ENSG00000226803, ENSG00000226804, ENSG00000226808, ENSG00000226819, ENSG00000226822, ENSG00000226825, ENSG00000226840, ENSG00000226843, ENSG00000226853, ENSG00000226856, ENSG00000226859, ENSG00000226860, ENSG00000226863, ENSG00000226864, ENSG00000226875, ENSG00000226878, ENSG00000226881, ENSG00000226886, ENSG00000226900, ENSG00000226905, ENSG00000226912, ENSG00000226942, ENSG00000226944, ENSG00000226952,
ENSG00000226954, ENSG00000226961, ENSG00000226964, ENSG00000226965, ENSG00000226968, ENSG00000226970, ENSG00000226972, ENSG00000226977, ENSG00000226987, ENSG00000226999, ENSG00000227001, ENSG00000227004, ENSG00000227008, ENSG00000227014, ENSG00000227016, ENSG00000227018, ENSG00000227028, ENSG00000227034, ENSG00000227036, ENSG00000227038, ENSG00000227054, ENSG00000227062, ENSG00000227064, ENSG00000227072, ENSG00000227073,
ENSG00000227078, ENSG00000227081, ENSG00000227087, ENSG00000227096, ENSG00000227110, ENSG00000227120, ENSG00000227121, ENSG00000227123, ENSG00000227133, ENSG00000227141, ENSG00000227154, ENSG00000227160, ENSG00000227163, ENSG00000227173, ENSG00000227175, ENSG00000227176, ENSG00000227177, ENSG00000227179, ENSG00000227180, ENSG00000227183, ENSG00000227195, ENSG00000227198, ENSG00000227203, ENSG00000227212, ENSG00000227227,
ENSG00000227236, ENSG00000227240, ENSG00000227241, ENSG00000227242, ENSG00000227243, ENSG00000227245, ENSG00000227248, ENSG00000227254, ENSG00000227262, ENSG00000227295, ENSG00000227304, ENSG00000227307, ENSG00000227313, ENSG00000227352, ENSG00000227370, ENSG00000227376, ENSG00000227379, ENSG00000227397, ENSG00000227398, ENSG00000227406, ENSG00000227413, ENSG00000227416, ENSG00000227417, ENSG00000227425, ENSG00000227432,
ENSG00000227434, ENSG00000227436, ENSG00000227438, ENSG00000227440, ENSG00000227482, ENSG00000227486, ENSG00000227487, ENSG00000227492, ENSG00000227497, ENSG00000227508, ENSG00000227515, ENSG00000227540, ENSG00000227543, ENSG00000227556, ENSG00000227573, ENSG00000227585, ENSG00000227586, ENSG00000227589, ENSG00000227590, ENSG00000227593, ENSG00000227604, ENSG00000227615, ENSG00000227625, ENSG00000227634, ENSG00000227644,
ENSG00000227653, ENSG00000227671, ENSG00000227700, ENSG00000227702, ENSG00000227706, ENSG00000227709, ENSG00000227710, ENSG00000227711, ENSG00000227713, ENSG00000227722, ENSG00000227738, ENSG00000227742, ENSG00000227755, ENSG00000227758, ENSG00000227766, ENSG00000227773, ENSG00000227775, ENSG00000227790, ENSG00000227799, ENSG00000227803, ENSG00000227813, ENSG00000227817, ENSG00000227832, ENSG00000227835, ENSG00000227836,
ENSG00000227838, ENSG00000227852, ENSG00000227854, ENSG00000227857, ENSG00000227910, ENSG00000227925, ENSG00000227934, ENSG00000227938, ENSG00000227945, ENSG00000227946, ENSG00000227953, ENSG00000227959, ENSG00000227968, ENSG00000227973, ENSG00000228007, ENSG00000228015, ENSG00000228027, ENSG00000228036, ENSG00000228043, ENSG00000228044, ENSG00000228055, ENSG00000228056, ENSG00000228065, ENSG00000228074, ENSG00000228076,
ENSG00000228081, ENSG00000228082, ENSG00000228098, ENSG00000228111, ENSG00000228112, ENSG00000228122, ENSG00000228141, ENSG00000228143, ENSG00000228144, ENSG00000228146, ENSG00000228161, ENSG00000228169, ENSG00000228174, ENSG00000228175, ENSG00000228196, ENSG00000228201, ENSG00000228209, ENSG00000228234, ENSG00000228236, ENSG00000228242, ENSG00000228248, ENSG00000228252, ENSG00000228261, ENSG00000228262, ENSG00000228265,
ENSG00000228274, ENSG00000228275, ENSG00000228283, ENSG00000228288, ENSG00000228289, ENSG00000228291, ENSG00000228292, ENSG00000228293, ENSG00000228295, ENSG00000228322, ENSG00000228323, ENSG00000228327, ENSG00000228328, ENSG00000228340, ENSG00000228348, ENSG00000228350, ENSG00000228360, ENSG00000228366, ENSG00000228380, ENSG00000228393, ENSG00000228404, ENSG00000228407, ENSG00000228420, ENSG00000228426, ENSG00000228430,
ENSG00000228432, ENSG00000228437, ENSG00000228438, ENSG00000228446, ENSG00000228450, ENSG00000228459, ENSG00000228464, ENSG00000228466, ENSG00000228477, ENSG00000228481, ENSG00000228482, ENSG00000228485, ENSG00000228502, ENSG00000228504, ENSG00000228506, ENSG00000228507, ENSG00000228512, ENSG00000228522, ENSG00000228525, ENSG00000228536, ENSG00000228543, ENSG00000228548, ENSG00000228572, ENSG00000228590, ENSG00000228601,
ENSG00000228611, ENSG00000228616, ENSG00000228620, ENSG00000228624, ENSG00000228626, ENSG00000228639, ENSG00000228643, ENSG00000228663, ENSG00000228667, ENSG00000228683, ENSG00000228685, ENSG00000228695, ENSG00000228700, ENSG00000228702, ENSG00000228703, ENSG00000228709, ENSG00000228721, ENSG00000228737, ENSG00000228750, ENSG00000228776, ENSG00000228782, ENSG00000228791, ENSG00000228798, ENSG00000228799, ENSG00000228801,
ENSG00000228814, ENSG00000228816, ENSG00000228817, ENSG00000228829, ENSG00000228835, ENSG00000228837, ENSG00000228839, ENSG00000228848, ENSG00000228860, ENSG00000228901, ENSG00000228903, ENSG00000228917, ENSG00000228918, ENSG00000228928, ENSG00000228933, ENSG00000228935, ENSG00000228938, ENSG00000228948, ENSG00000228953, ENSG00000228956, ENSG00000228958, ENSG00000228959, ENSG00000228979, ENSG00000228998, ENSG00000228999,
ENSG00000229015, ENSG00000229016, ENSG00000229017, ENSG00000229020, ENSG00000229046, ENSG00000229048, ENSG00000229067, ENSG00000229068, ENSG00000229087, ENSG00000229092, ENSG00000229097, ENSG00000229101, ENSG00000229106, ENSG00000229107, ENSG00000229115, ENSG00000229119, ENSG00000229140, ENSG00000229143, ENSG00000229155, ENSG00000229161, ENSG00000229162, ENSG00000229165, ENSG00000229167, ENSG00000229172, ENSG00000229182,
ENSG00000229190, ENSG00000229201, ENSG00000229204, ENSG00000229211, ENSG00000229213, ENSG00000229217, ENSG00000229220, ENSG00000229221, ENSG00000229226, ENSG00000229228, ENSG00000229237, ENSG00000229241, ENSG00000229249, ENSG00000229251, ENSG00000229259, ENSG00000229273, ENSG00000229276, ENSG00000229282, ENSG00000229288, ENSG00000229291, ENSG00000229299, ENSG00000229303, ENSG00000229325, ENSG00000229334, ENSG00000229345,
ENSG00000229357, ENSG00000229358, ENSG00000229360, ENSG00000229365, ENSG00000229386, ENSG00000229388, ENSG00000229399, ENSG00000229400, ENSG00000229407, ENSG00000229435, ENSG00000229436, ENSG00000229447, ENSG00000229462, ENSG00000229473, ENSG00000229485, ENSG00000229486, ENSG00000229487, ENSG00000229497, ENSG00000229498, ENSG00000229511, ENSG00000229530, ENSG00000229539, ENSG00000229546, ENSG00000229559, ENSG00000229560,
ENSG00000229582, ENSG00000229585, ENSG00000229590, ENSG00000229593, ENSG00000229595, ENSG00000229598, ENSG00000229608, ENSG00000229647, ENSG00000229652, ENSG00000229666, ENSG00000229671, ENSG00000229672, ENSG00000229693, ENSG00000229694, ENSG00000229703, ENSG00000229715, ENSG00000229723, ENSG00000229738, ENSG00000229742, ENSG00000229744, ENSG00000229751, ENSG00000229754, ENSG00000229758, ENSG00000229759, ENSG00000229766,
ENSG00000229782, ENSG00000229785, ENSG00000229792, ENSG00000229816, ENSG00000229830, ENSG00000229836, ENSG00000229862, ENSG00000229878, ENSG00000229899, ENSG00000229900, ENSG00000229910, ENSG00000229917, ENSG00000229921, ENSG00000229922, ENSG00000229931, ENSG00000229932, ENSG00000229944, ENSG00000229947, ENSG00000229948, ENSG00000229970, ENSG00000229975, ENSG00000229979, ENSG00000229988, ENSG00000229989, ENSG00000229999,
ENSG00000230005, ENSG00000230021, ENSG00000230022, ENSG00000230024, ENSG00000230030, ENSG00000230037, ENSG00000230039, ENSG00000230053, ENSG00000230061, ENSG00000230067, ENSG00000230084, ENSG00000230091, ENSG00000230092, ENSG00000230097, ENSG00000230098, ENSG00000230104, ENSG00000230118, ENSG00000230119, ENSG00000230121, ENSG00000230122, ENSG00000230124, ENSG00000230137, ENSG00000230138, ENSG00000230140, ENSG00000230155,
ENSG00000230157, ENSG00000230161, ENSG00000230165, ENSG00000230166, ENSG00000230183, ENSG00000230184, ENSG00000230185, ENSG00000230192, ENSG00000230201, ENSG00000230202, ENSG00000230204, ENSG00000230212, ENSG00000230216, ENSG00000230240, ENSG00000230258, ENSG00000230284, ENSG00000230290, ENSG00000230295, ENSG00000230306, ENSG00000230309, ENSG00000230310, ENSG00000230312, ENSG00000230313, ENSG00000230322, ENSG00000230323,
ENSG00000230328, ENSG00000230337, ENSG00000230353, ENSG00000230372, ENSG00000230375, ENSG00000230385, ENSG00000230398, ENSG00000230400, ENSG00000230415, ENSG00000230425, ENSG00000230428, ENSG00000230434, ENSG00000230438, ENSG00000230457, ENSG00000230465, ENSG00000230477, ENSG00000230478, ENSG00000230482, ENSG00000230492, ENSG00000230500, ENSG00000230501, ENSG00000230502, ENSG00000230515, ENSG00000230521, ENSG00000230525,
ENSG00000230530, ENSG00000230533, ENSG00000230535, ENSG00000230538, ENSG00000230546, ENSG00000230551, ENSG00000230555, ENSG00000230558, ENSG00000230562, ENSG00000230565, ENSG00000230570, ENSG00000230593, ENSG00000230607, ENSG00000230611, ENSG00000230612, ENSG00000230614, ENSG00000230617, ENSG00000230618, ENSG00000230621, ENSG00000230630, ENSG00000230634, ENSG00000230641, ENSG00000230647, ENSG00000230658, ENSG00000230682,
ENSG00000230690, ENSG00000230695, ENSG00000230710, ENSG00000230731, ENSG00000230739, ENSG00000230756, ENSG00000230757, ENSG00000230769, ENSG00000230789, ENSG00000230796, ENSG00000230807, ENSG00000230813, ENSG00000230828, ENSG00000230832, ENSG00000230834, ENSG00000230849, ENSG00000230863, ENSG00000230866, ENSG00000230882, ENSG00000230886, ENSG00000230899, ENSG00000230910, ENSG00000230911, ENSG00000230913, ENSG00000230914,
ENSG00000230918, ENSG00000230929, ENSG00000230932, ENSG00000230952, ENSG00000230955, ENSG00000230964, ENSG00000230980, ENSG00000230982, ENSG00000230990, ENSG00000230992, ENSG00000230997, ENSG00000231031, ENSG00000231034, ENSG00000231060, ENSG00000231070, ENSG00000231079, ENSG00000231082, ENSG00000231084, ENSG00000231099, ENSG00000231100, ENSG00000231102, ENSG00000231113, ENSG00000231123, ENSG00000231139, ENSG00000231147,
ENSG00000231154, ENSG00000231160, ENSG00000231162, ENSG00000231169, ENSG00000231170, ENSG00000231188, ENSG00000231196, ENSG00000231207, ENSG00000231210, ENSG00000231222, ENSG00000231228, ENSG00000231236, ENSG00000231243, ENSG00000231251, ENSG00000231265, ENSG00000231276, ENSG00000231280, ENSG00000231292, ENSG00000231294, ENSG00000231296, ENSG00000231302, ENSG00000231304, ENSG00000231310, ENSG00000231345, ENSG00000231346,
ENSG00000231353, ENSG00000231362, ENSG00000231369, ENSG00000231381, ENSG00000231392, ENSG00000231397, ENSG00000231398, ENSG00000231404, ENSG00000231409, ENSG00000231414, ENSG00000231417, ENSG00000231424, ENSG00000231441, ENSG00000231466, ENSG00000231467, ENSG00000231468, ENSG00000231471, ENSG00000231503, ENSG00000231504, ENSG00000231510, ENSG00000231513, ENSG00000231516, ENSG00000231529, ENSG00000231531, ENSG00000231533,
ENSG00000231536, ENSG00000231541, ENSG00000231544, ENSG00000231547, ENSG00000231550, ENSG00000231564, ENSG00000231566, ENSG00000231567, ENSG00000231579, ENSG00000231584, ENSG00000231585, ENSG00000231588, ENSG00000231599, ENSG00000231612, ENSG00000231622, ENSG00000231643, ENSG00000231648, ENSG00000231655, ENSG00000231675, ENSG00000231697, ENSG00000231699, ENSG00000231700, ENSG00000231703, ENSG00000231711, ENSG00000231712,
ENSG00000231715, ENSG00000231728, ENSG00000231739, ENSG00000231744, ENSG00000231747, ENSG00000231755, ENSG00000231758, ENSG00000231764, ENSG00000231770, ENSG00000231793, ENSG00000231799, ENSG00000231801, ENSG00000231802, ENSG00000231808, ENSG00000231809, ENSG00000231827, ENSG00000231840, ENSG00000231841, ENSG00000231856, ENSG00000231878, ENSG00000231881, ENSG00000231888, ENSG00000231905, ENSG00000231906, ENSG00000231907,
ENSG00000231909, ENSG00000231916, ENSG00000231920, ENSG00000231922, ENSG00000231933, ENSG00000231937, ENSG00000231942, ENSG00000231976, ENSG00000231978, ENSG00000231988, ENSG00000231991, ENSG00000232022, ENSG00000232024, ENSG00000232044, ENSG00000232046, ENSG00000232057, ENSG00000232059, ENSG00000232060, ENSG00000232065, ENSG00000232073, ENSG00000232080, ENSG00000232081, ENSG00000232096, ENSG00000232098, ENSG00000232104,
ENSG00000232105, ENSG00000232115, ENSG00000232117, ENSG00000232118, ENSG00000232121, ENSG00000232142, ENSG00000232161, ENSG00000232162, ENSG00000232167, ENSG00000232185, ENSG00000232187, ENSG00000232200, ENSG00000232202, ENSG00000232208, ENSG00000232212, ENSG00000232220, ENSG00000232230, ENSG00000232238, ENSG00000232241, ENSG00000232259, ENSG00000232265, ENSG00000232298, ENSG00000232334, ENSG00000232342, ENSG00000232352,
ENSG00000232354, ENSG00000232375, ENSG00000232380, ENSG00000232406, ENSG00000232409, ENSG00000232412, ENSG00000232445, ENSG00000232454, ENSG00000232455, ENSG00000232457, ENSG00000232474, ENSG00000232480, ENSG00000232486, ENSG00000232491, ENSG00000232494, ENSG00000232502, ENSG00000232503, ENSG00000232504, ENSG00000232508, ENSG00000232518, ENSG00000232525, ENSG00000232528, ENSG00000232546, ENSG00000232553, ENSG00000232554,
ENSG00000232559, ENSG00000232599, ENSG00000232603, ENSG00000232606, ENSG00000232622, ENSG00000232624, ENSG00000232633, ENSG00000232644, ENSG00000232663, ENSG00000232668, ENSG00000232675, ENSG00000232696, ENSG00000232698, ENSG00000232701, ENSG00000232706, ENSG00000232725, ENSG00000232727, ENSG00000232734, ENSG00000232739, ENSG00000232742, ENSG00000232743, ENSG00000232750, ENSG00000232756, ENSG00000232786, ENSG00000232787,
ENSG00000232793, ENSG00000232799, ENSG00000232807, ENSG00000232809, ENSG00000232815, ENSG00000232824, ENSG00000232830, ENSG00000232835, ENSG00000232848, ENSG00000232849, ENSG00000232851, ENSG00000232855, ENSG00000232857, ENSG00000232873, ENSG00000232874, ENSG00000232879, ENSG00000232896, ENSG00000232897, ENSG00000232903, ENSG00000232908, ENSG00000232909, ENSG00000232912, ENSG00000232915, ENSG00000232920, ENSG00000232943,
ENSG00000232947, ENSG00000232951, ENSG00000232963, ENSG00000232970, ENSG00000232979, ENSG00000232983, ENSG00000232999, ENSG00000233008, ENSG00000233018, ENSG00000233020, ENSG00000233021, ENSG00000233028, ENSG00000233033, ENSG00000233037, ENSG00000233038, ENSG00000233044, ENSG00000233045, ENSG00000233047, ENSG00000233058, ENSG00000233070, ENSG00000233081, ENSG00000233098, ENSG00000233099, ENSG00000233105, ENSG00000233108,
ENSG00000233109, ENSG00000233111, ENSG00000233117, ENSG00000233118, ENSG00000233124, ENSG00000233133, ENSG00000233143, ENSG00000233170, ENSG00000233183, ENSG00000233190, ENSG00000233197, ENSG00000233203, ENSG00000233211, ENSG00000233225, ENSG00000233236, ENSG00000233246, ENSG00000233247, ENSG00000233255, ENSG00000233259, ENSG00000233263, ENSG00000233268, ENSG00000233270, ENSG00000233272, ENSG00000233275, ENSG00000233292,
ENSG00000233299, ENSG00000233313, ENSG00000233328, ENSG00000233333, ENSG00000233352, ENSG00000233359, ENSG00000233366, ENSG00000233367, ENSG00000233387, ENSG00000233396, ENSG00000233405, ENSG00000233410, ENSG00000233437, ENSG00000233438, ENSG00000233440, ENSG00000233455, ENSG00000233456, ENSG00000233457, ENSG00000233460, ENSG00000233473, ENSG00000233483, ENSG00000233487, ENSG00000233491, ENSG00000233492, ENSG00000233509,
ENSG00000233516, ENSG00000233528, ENSG00000233529, ENSG00000233547, ENSG00000233578, ENSG00000233581, ENSG00000233583, ENSG00000233588, ENSG00000233590, ENSG00000233609, ENSG00000233613, ENSG00000233626, ENSG00000233639, ENSG00000233643, ENSG00000233656, ENSG00000233661, ENSG00000233664, ENSG00000233665, ENSG00000233672, ENSG00000233673, ENSG00000233683, ENSG00000233684, ENSG00000233695, ENSG00000233712, ENSG00000233720,
ENSG00000233723, ENSG00000233730, ENSG00000233737, ENSG00000233747, ENSG00000233751, ENSG00000233766, ENSG00000233780, ENSG00000233786, ENSG00000233792, ENSG00000233797, ENSG00000233806, ENSG00000233807, ENSG00000233821, ENSG00000233825, ENSG00000233829, ENSG00000233830, ENSG00000233833, ENSG00000233836, ENSG00000233838, ENSG00000233840, ENSG00000233847, ENSG00000233848, ENSG00000233850, ENSG00000233854, ENSG00000233858,
ENSG00000233860, ENSG00000233868, ENSG00000233871, ENSG00000233880, ENSG00000233885, ENSG00000233891, ENSG00000233902, ENSG00000233928, ENSG00000233929, ENSG00000233933, ENSG00000233934, ENSG00000233937, ENSG00000233952, ENSG00000233975, ENSG00000233990, ENSG00000233996, ENSG00000234001, ENSG00000234016, ENSG00000234020, ENSG00000234026, ENSG00000234036, ENSG00000234041, ENSG00000234042, ENSG00000234043, ENSG00000234061,
ENSG00000234062, ENSG00000234076, ENSG00000234087, ENSG00000234102, ENSG00000234104, ENSG00000234107, ENSG00000234119, ENSG00000234142, ENSG00000234147, ENSG00000234159, ENSG00000234168, ENSG00000234174, ENSG00000234175, ENSG00000234177, ENSG00000234189, ENSG00000234193, ENSG00000234206, ENSG00000234207, ENSG00000234219, ENSG00000234232, ENSG00000234233, ENSG00000234261, ENSG00000234265, ENSG00000234272, ENSG00000234279,
ENSG00000234281, ENSG00000234282, ENSG00000234304, ENSG00000234311, ENSG00000234323, ENSG00000234332, ENSG00000234336, ENSG00000234337, ENSG00000234340, ENSG00000234350, ENSG00000234352, ENSG00000234356, ENSG00000234397, ENSG00000234398, ENSG00000234406, ENSG00000234421, ENSG00000234457, ENSG00000234476, ENSG00000234477, ENSG00000234489, ENSG00000234494, ENSG00000234502, ENSG00000234509, ENSG00000234515, ENSG00000234518,
ENSG00000234521, ENSG00000234535, ENSG00000234548, ENSG00000234556, ENSG00000234567, ENSG00000234568, ENSG00000234569, ENSG00000234589, ENSG00000234595, ENSG00000234614, ENSG00000234617, ENSG00000234620, ENSG00000234625, ENSG00000234626, ENSG00000234629, ENSG00000234636, ENSG00000234645, ENSG00000234658, ENSG00000234663, ENSG00000234678, ENSG00000234680, ENSG00000234685, ENSG00000234688, ENSG00000234690, ENSG00000234692,
ENSG00000234695, ENSG00000234699, ENSG00000234703, ENSG00000234709, ENSG00000234713, ENSG00000234721, ENSG00000234724, ENSG00000234758, ENSG00000234771, ENSG00000234772, ENSG00000234773, ENSG00000234775, ENSG00000234784, ENSG00000234789, ENSG00000234800, ENSG00000234811, ENSG00000234816, ENSG00000234819, ENSG00000234832, ENSG00000234863, ENSG00000234872, ENSG00000234894, ENSG00000234907, ENSG00000234911, ENSG00000234925,
ENSG00000234927, ENSG00000234928, ENSG00000234932, ENSG00000234961, ENSG00000234964, ENSG00000234967, ENSG00000234983, ENSG00000234999, ENSG00000235008, ENSG00000235009, ENSG00000235010, ENSG00000235013, ENSG00000235020, ENSG00000235021, ENSG00000235028, ENSG00000235032, ENSG00000235035, ENSG00000235042, ENSG00000235045, ENSG00000235050, ENSG00000235051, ENSG00000235052, ENSG00000235058, ENSG00000235060, ENSG00000235069,
ENSG00000235072, ENSG00000235079, ENSG00000235083, ENSG00000235084, ENSG00000235088, ENSG00000235090, ENSG00000235101, ENSG00000235102, ENSG00000235105, ENSG00000235108, ENSG00000235115, ENSG00000235121, ENSG00000235129, ENSG00000235137, ENSG00000235141, ENSG00000235148, ENSG00000235151, ENSG00000235159, ENSG00000235166, ENSG00000235181, ENSG00000235189, ENSG00000235196, ENSG00000235200, ENSG00000235211, ENSG00000235214
